regulation of cardiac muscle cell differentiation
Homo sapiens, Gene Ontology annotations

Any process that modulates the frequency, rate or extent of cardiac muscle cell differentiation.

Identifier: GO:2000725
Synonyms: regulation of cardiomyocyte differentiation
Parent terms: is a regulation of striated muscle cell differentiation; is a regulation of cardiocyte differentiation
Regulates: regulates cardiac muscle cell differentiation
Child terms with annotated genes: regulation of cardiac muscle fiber development (1); negative regulation of cardiac muscle cell differentiation (10); positive regulation of cardiac muscle cell differentiation (12)
Aspect: biological process
Evidence codes: IDA direct assay; IEA electronic annotation

Genes annotated directly (2):
- BMP2 (bone morphogenetic protein 2): involved in, IEA
- BMP4 (bone morphogenetic protein 4): involved in, IEA

Complexes and other annotated entities (1):
- hsa-miR-155-5p: involved in, IDA PMID:20550618

Further genes annotated to more specific terms (20):
MIR590 TGFB1 SOX6 KAT2A DKK1 MIR204 ARRB2 MEF2C FZD7 MIR200B MIR1-1 MIR499A MYOCD EFNB2 FRS2 GSK3B WNT3A MIR222 SMAD4 DLL1
